# PMC6814827-41598 2019 51981 MOESM2 ESM.xlsx-Table S5 ERBB2 TCGA Fusions-3 Fusion Gene ERBB2

Organism: Homo sapiens
Source: Enrichr library Rummagene kinases
Set type: gene sets mined from supplementary tables of open-access papers
Resource: https://rummagene.com/

Genes (14):
- PPP1R1B (protein phosphatase 1 regulatory inhibitor subunit 1B)
- CTTN (cortactin)
- CNIH4 (cornichon family member 4)
- SLC29A3 (solute carrier family 29 member 3)
- ABI3 (ABI family member 3)
- IKZF3 (IKAROS family zinc finger 3)
- ZAN (zonadhesin)
- CDK12 (cyclin dependent kinase 12)
- JUP (junction plakoglobin)
- WIPF2 (WAS/WASL interacting protein family member 2)
- PGAP3 (post-GPI attachment to proteins phospholipase 3)
- TATDN1 (TatD DNase domain containing 1)
- NARS2 (asparaginyl-tRNA synthetase 2, mitochondrial)
- TCAP (titin-cap)

Study: PMC6814827
